Organism: Xenopus tropicalis
Source: Gene Ontology annotations
Aspect: molecular function
Evidence codes: IBA biological aspect of ancestor; IEA electronic annotation

Genes annotated directly (1):
- nectin3 (poliovirus receptor-related 3): enables, IEA

Genes annotated directly: enables, IBA (66):
pcdh19, mcam, pcdhgc4, pcdh20, pcdh9, LOC116409533, postn, LOC101734705, LOC101731401, cd226, pcdhga11, LOC101734597, pcdh11x, LOC100493106, tjp3, icam5, ptpn11b, LOC100493382, pcdh7, vsig10l2, LOC100494953, LOC101732109, pcdh8.2, kirrel2, pcdh8,
cdh23, LOC100493445, alcam, fat2, LOC105946895, pcdh17, pcdh1, fat4, pcdh10, iglon5, pcdha13, cxadr, pcdh18, tjp1, nphs1, tjp2, LOC100493596, pcdh12, ezr, LOC100489479, LOC116407722, bcam, LOC105946857, pcdh8l, LOC105946884,
kirrel1, tgfbi, LOC105946883, msn, LOC101733947, LOC101734529, LOC101731450, LOC108646236, kirrel3, rdx, LOC100493274, cdhr4, LOC108646238, vsig10, pcdhac2, ptpn11

Further genes annotated to more specific terms (134):
- chl1
- cdh24 (cadherin 24)
- jup (junction plakoglobin)
- cd200.4 (CD200 molecule gene 4)
- cdh19 (cadherin 19, type 2)
- itgb8 (integrin subunit beta 8)
- lama5 (laminin subunit alpha 5)
- nectin1l2
- nf2 (NF2, moesin-ezrin-radixin like (MERLIN) tumor suppressor)
- bsg (basigin (Ok blood group))
- ccn1l (cellular communication network factor 1 like)
- LOC108644500
- nectin1l1
- nrcam
- cdh6 (cadherin 6)
- LOC100494743
- LOC116408943
- cldn19 (claudin 19)
- jam3
- clstn3 (calsyntenin 3)
- nectin1l2.2
- cdh5 (cadherin 5)
- esam
- adam15 (ADAM metallopeptidase domain 15)
- fermt2 (FERM domain containing kindlin 2)
- egfl6 (EGF-like-domain, multiple 6)
- thy1 (Thy-1 cell surface antigen)
- LOC116408571
- clstn1 (calsyntenin 1)
- lamb1 (laminin subunit beta 1)
- pkp4 (plakophilin 4)
- LOC100492690 (cadherin-like protein 26)
- arvcf (ARVCF, delta catenin family member)
- cxcl12 (C-X-C motif chemokine ligand 12)
- ccn1 (cellular communication network factor 1)
- ninj1 (ninjurin 1)
- gpnmb (glycoprotein nmb)
- ctnnal1 (catenin alpha-like 1)
- svep1 (sushi, von Willebrand factor type A, EGF and pentraxin domain containing 1)
- cd200.3 (CD200 molecule gene 3)
- lrrc4c (leucine rich repeat containing 4C)
- cntn5 (contactin 5)
- rpsa (ribosomal protein SA)
- npnt (nephronectin)
- ptpro (protein tyrosine phosphatase, receptor type O)
- LOC116408944
- cdh8 (cadherin 8)
- madcam1
- cdh3 (cadherin 3)
- nectin1
- cldn3 (claudin 3)
- cdh16 (cadherin 16)
- cdh4 (cadherin 4)
- ctgfl (connective tissue growth factor-like)
- itgb6 (integrin subunit beta 6)
- LOC101733157 (cadherin-related family member 5)
- ctnnd1 (catenin delta 1)
- pkp1 (plakophilin 1)
- clstn2 (calsyntenin 2)
- lrrc4b (leucine rich repeat containing 4B)
- esm1 (endothelial cell-specific molecule 1)
- itgb1bp1 (integrin subunit beta 1 binding protein 1)
- nectin1l2.3
- nfasc (neurofascin)
- cd200 (CD200 molecule)
- tln1 (talin 1)
- cd200.5 (CD200 molecule gene 5)
- fat1 (FAT atypical cadherin 1)
- itgb3 (integrin subunit beta 3)
- nisch (nischarin)
- fermt1 (FERM domain containing kindlin 1)
- cdh18 (cadherin 18)
- cdh22 (cadherin 22)
- fn1 (fibronectin 1)
- cdh10 (cadherin 10, type 2 (T2-cadherin))
- fat3 (FAT atypical cadherin 3)
- LOC100493356 (ninjurin-2)
- LOC100494903
- cdh20 (cadherin 20)
- itgb2 (integrin subunit beta 2)
- myot (myotilin)
- LOC108646195 (uncharacterized LOC108646195)
- ptprb (protein tyrosine phosphatase, receptor type B)
- ctnna1 (catenin alpha 1)
- l1cam
- nptn (neuroplastin)
- itgb4 (integrin subunit beta 4)
- cdh2 (cadherin 2)
- sema7a (semaphorin 7A (John Milton Hagen blood group))
- LOC105946696
- ccn2 (cellular communication network factor 2)
- itgb7 (integrin subunit beta 7)
- celsr3 (cadherin EGF LAG seven-pass G-type receptor 3)
- cdh9 (cadherin 9, type 2 (T1-cadherin))
- lrrc4 (leucine rich repeat containing 4)
- nexn (nexilin F-actin binding protein)
- ccn5 (cellular communication network factor 5)
- ccn3 (cellular communication network factor 3)
- cd9 (CD9 protein)
- cntn2 (contactin 2)
- LOC108645831
- cdh7 (cadherin 7)
- ctnna2 (catenin alpha 2)
- ccn4 (cellular communication network factor 4)
- cd200.6 (CD200 molecule gene 6)
- cdh17 (cadherin 17)
- dchs1 (dachsous cadherin-related 1)
- nectin4
- ninj2 (ninjurin 2)
- cdh11 (cadherin 11)
- cdh1 (cadherin 1, type 1)
- cdhr2 (cadherin related family member 2)
- pkp3 (plakophilin 3)
- sdk2
- ctnnd2 (catenin delta 2)
- tln2 (talin 2)
- itgbl1 (integrin subunit beta like 1)
- ctnnb1 (catenin beta 1)
- cdh12 (cadherin 12, type 2 (N-cadherin 2))
- vtn (vitronectin)
- cntn4 (contactin 4)
- cdh13 (cadherin 13)
- pkp2 (plakophilin 2)
- cdh15 (cadherin 15)
- itgb5 (integrin subunit beta 5)
- cntn1 (contactin 1)
- dscaml1
- cdh26 (cadherin 26)
- fermt3 (FERM domain containing kindlin 3)
- lingo1 (leucine rich repeat and Ig domain containing 1)
- LOC100485014 (merlin)
- itgb1 (integrin subunit beta 1)
- cd200.2 (CD200 molecule gene 2)
- ccn6 (cellular communication network factor 6)

GO term: cell adhesion molecule binding
Binding to a cell adhesion molecule.
Identifier: GO:0050839
Synonyms: CAM binding
Parent terms: is a protein binding
Child terms with annotated genes: integrin binding (46); cadherin binding (43); cell adhesion mediator activity (49)
